GO term: nickel cation transport
Species: Canis lupus familiaris
Database: Gene Ontology annotations
Description: The directed movement of nickel (Ni) cations into, out of or within a cell, or between cells, by means of some agent such as a transporter or pore.
Identifier: GO:0015675
Parent terms: is a transition metal ion transport
Child terms with annotated genes: nickel cation transmembrane transport (1)
Aspect: biological process
Evidence codes: IEA electronic annotation

Genes annotated directly (1):
- SLC41A2 (solute carrier family 41 member 2): involved in, IEA

Further genes annotated to more specific terms (1):
SLC11A2
